AML193-haematopoietic and lymphoid tissue
Homo sapiens, Enrichr library Achilles fitness

Set type: genes whose shRNA knockdown changes the fitness of a cancer cell line more than in other lines
Resource: http://www.broadinstitute.org/achilles

Fitness increased (111):
- ITGB4 (integrin subunit beta 4)
- NT5C3A (5'-nucleotidase, cytosolic IIIA)
- CD84 (CD84 molecule)
- NUP107 (nucleoporin 107)
- COQ8A (coenzyme Q8A)
- MAB21L2 (mab-21 like 2)
- SUZ12 (SUZ12 polycomb repressive complex 2 subunit)
- DLX1 (distal-less homeobox 1)
- C11orf24 (chromosome 11 open reading frame 24)
- CTSG (cathepsin G)
- SET (SET nuclear proto-oncogene)
- TBL3 (transducin beta like 3)
- NPTXR (neuronal pentraxin receptor)
- GABPB1 (GA binding protein transcription factor subunit beta 1)
- SRPRA (SRP receptor subunit alpha)
- SLC29A3 (solute carrier family 29 member 3)
- ATP6V1B2 (ATPase H+ transporting V1 subunit B2)
- NUMBL (NUMB like endocytic adaptor protein)
- SPI1 (Spi-1 proto-oncogene)
- BOK (BCL2 family apoptosis regulator BOK)
- TULP3 (TUB like protein 3)
- TMEM130 (transmembrane protein 130)
- SCN2A (sodium voltage-gated channel alpha subunit 2)
- DAG1 (dystroglycan 1)
- PNPT1 (polyribonucleotide nucleotidyltransferase 1)
- EGFL7 (EGF like domain multiple 7)
- RAB9A (RAB9A, member RAS oncogene family)
- P2RY8 (P2Y receptor family member 8)
- PPP2CA (protein phosphatase 2 catalytic subunit alpha)
- ZNF721 (zinc finger protein 721)
- PRSS30P (serine protease 30, pseudogene)
- SPSB1 (splA/ryanodine receptor domain and SOCS box containing 1)
- RAX2 (retina and anterior neural fold homeobox 2)
- SUMO2 (small ubiquitin like modifier 2)
- AGFG1 (ArfGAP with FG repeats 1)
- PITPNM1 (phosphatidylinositol transfer protein membrane associated 1)
- XCL2 (X-C motif chemokine ligand 2)
- SATL1 (spermidine/spermine N1-acetyl transferase like 1)
- ART5 (ADP-ribosyltransferase 5)
- PSMB5 (proteasome 20S subunit beta 5)
- OR5M1 (olfactory receptor family 5 subfamily M member 1)
- PRG3 (proteoglycan 3, pro eosinophil major basic protein 2)
- SLC16A7 (solute carrier family 16 member 7)
- ETV6 (ETS variant transcription factor 6)
- GATAD1 (GATA zinc finger domain containing 1)
- NAA20 (N-alpha-acetyltransferase 20, NatB catalytic subunit)
- OR13A1 (olfactory receptor family 13 subfamily A member 1)
- CYB561 (cytochrome b561)
- UBE2I (ubiquitin conjugating enzyme E2 I)
- NSMCE1 (NSE1 component of SMC5/6 complex)
- SIX6 (SIX homeobox 6)
- BBOX1 (gamma-butyrobetaine hydroxylase 1)
- CD109 (CD109 molecule)
- IFT27 (intraflagellar transport 27)
- CTRL (chymotrypsin like)
- PON2 (paraoxonase 2)
- HSDL2 (hydroxysteroid dehydrogenase like 2)
- CWC22 (CWC22 spliceosome associated protein)
- KHDRBS1 (KH RNA binding domain containing, signal transduction associated 1)
- CTSB (cathepsin B)
- RAPH1 (Ras association (RalGDS/AF-6) and pleckstrin homology domains 1)
- CPA4 (carboxypeptidase A4)
- ZNF84 (zinc finger protein 84)
- FNDC3B (fibronectin type III domain containing 3B)
- CNNM4 (cyclin and CBS domain divalent metal cation transport mediator 4)
- CD96 (CD96 molecule)
- KRT5 (keratin 5)
- ZNF773 (zinc finger protein 773)
- PI4KA (phosphatidylinositol 4-kinase alpha)
- TRPM3 (transient receptor potential cation channel subfamily M member 3)
- PI4KAP2 (phosphatidylinositol 4-kinase alpha pseudogene 2)
- RNASEH2A (ribonuclease H2 subunit A)
- OGFOD2 (2-oxoglutarate and iron dependent oxygenase domain containing 2)
- ZNF738 (zinc finger protein 738)
- RAC3 (Rac family small GTPase 3)
- NINJ2 (ninjurin 2)
- AGPS (alkylglycerone phosphate synthase)
- PTGS2 (prostaglandin-endoperoxide synthase 2)
- SMARCA4 (SWI/SNF related BAF chromatin remodeling complex subunit ATPase 4)
- ARHGAP39 (Rho GTPase activating protein 39)
- MSL2 (MSL complex subunit 2)
- GPA33 (glycoprotein A33)
- ATP5MF-PTCD1 (ATP5MF-PTCD1 readthrough)
- GPR31 (G protein-coupled receptor 31)
- DMRT3 (doublesex and mab-3 related transcription factor 3)
- EVPL (envoplakin)
- MIB2 (MIB E3 ubiquitin protein ligase 2)
- NAA15 (N-alpha-acetyltransferase 15, NatA auxiliary subunit)
- MYCBP2 (MYC binding protein 2)
- WNT2B (Wnt family member 2B)
- OXSM (3-oxoacyl-ACP synthase, mitochondrial)
- EIF2B3 (eukaryotic translation initiation factor 2B subunit gamma)
- THAP12 (THAP domain containing 12)
- PHF1 (PHD finger protein 1)
- PRPF38B (pre-mRNA processing factor 38B)
- KRT28 (keratin 28)
- CDC40 (cell division cycle 40)
- BTG2 (BTG anti-proliferation factor 2)
- RNF138 (ring finger protein 138)
- PTPN6 (protein tyrosine phosphatase non-receptor type 6)
- CIB3 (calcium and integrin binding family member 3)
- AGAP3 (ArfGAP with GTPase domain, ankyrin repeat and PH domain 3)
- UBE2D3 (ubiquitin conjugating enzyme E2 D3)
- H2AC17 (H2A clustered histone 17)
- HRH2 (histamine receptor H2)
- XCL1 (X-C motif chemokine ligand 1)
- UTP4 (UTP4 small subunit processome component)
- STX17 (syntaxin 17)
- PDCD1 (programmed cell death 1)
- ATXN10 (ataxin 10)
- DARS1 (aspartyl-tRNA synthetase 1)

Fitness decreased (112):
ANGPT2, ANP32B, AP1S2, APPBP2, AURKB, AZIN1, BACH1, BCHE, BIRC5, CAB39, CAD, CBFB, CBS, CCND3, CCNT1, CDK13, CDK19, CDK2, CELA1, CHRNB2, CKAP5, CSTB, DMAP1, EHBP1, EIF5A,
F2RL1, F3, GBX2, GLRX2, GPN3, GTSE1, H4C11, H4C12, HNF4G, HNRNPM, INPP5F, IRF2BP2, ITPK1, KCNJ2, KDM1A, KRT85, LEO1, LILRP2, MAD1L1, MAPKBP1, MCM6, MED1, MED9, METAP1, METTL4,
MICU1, MMP26, MYBL2, MYO18A, NCR1, NEB, NEFL, NME1, NRAS, NUP155, OR10R2, PLXNA3, POLR2A, POLR2C, POLR2G, POLR2J4, PPARGC1B, PQBP1, PRDM12, PRDX1, RAPSN, RYK, S1PR2, SENP8, SEPTIN3,
SLC25A40, SLC34A2, SMARCA5, SMC1A, SMU1, SNRPD2, SPATA8, SPR, SRSF7, SRY, ST7, STARD8, STAT5A, SUB1, TACC3, TATDN2, TCF3, TCOF1, TFAP4, TFCP2L1, TOM1, TPST2, TRIM48, TRIM49D2, TRIM53AP,
TTK, TWNK, U2AF1L4, UBC, USP10, USP34, USP9X, WDR90, WNK1, YWHAB, ZBTB40, ZNF12
